Organism: Mus musculus
Source: Gene Ontology annotations (part 2 of 2)
Aspect: cellular component
Evidence codes: EXP inferred from experiment; HDA high-throughput direct assay; IBA biological aspect of ancestor; IDA direct assay; IEA electronic annotation; IMP mutant phenotype; ISA sequence alignment; ISO sequence orthology; ISS sequence or structural similarity; NAS non-traceable author statement; TAS traceable author statement

Genes annotated directly, continued:
- Efhd1 (EF hand domain containing 1): is active in, IBA | located in, IDA PMID:16336229; IEA
- Mrpl39: located in, NAS PMID:27023846
- Mrpl57: located in, NAS PMID:27023846
- Uqcrq: is active in, IDA PMID:34616041; IDA PMID:38575788 | located in, HDA PMID:12865426; IEA; ISO
- Mrps18c: located in, NAS PMID:27023846; IEA
- mt-Co2: is active in, IDA PMID:34616041; IDA PMID:38575788 | located in, IEA; ISO
- Ndufb11: is active in, IDA PMID:38575788 | located in, IEA; ISO
- Mrpl14: located in, NAS PMID:27023846
- Coxfa4: located in, HDA PMID:12865426; ISS; IEA; ISO
- Ndufc2: is active in, IDA PMID:38575788 | located in, HDA PMID:12865426; IEA; ISO
- Slc25a35: located in, IDA PMID:41850288; IEA
- Ndufs3: is active in, IDA PMID:38575788 | located in, HDA PMID:12865426; IEA; ISO
- Ndufv2: is active in, IDA PMID:38575788 | located in, ISS; IEA; ISO
- Mtarc2: located in, HDA PMID:12865426
- Ucp2: is active in, IBA | located in, EXP PMID:34644537; IEA
- Slc25a19: is active in, IDA PMID:17035501; IBA
- Ifi27l2b: located in, IDA PMID:21151029; IEA
- Coq5: colocalizes with, IEA; ISO | is active in, ISO | located in, IEA; ISO
- Mrpl47 (mitochondrial ribosomal protein L47): located in, NAS PMID:27023846
- Acaa2: located in, HDA PMID:12865426
- Hmgcs2 (3-hydroxy-3-methylglutaryl-Coenzyme A synthase 2): located in, HDA PMID:12865426
- Polg: located in, HDA PMID:12865426
- Cpox: located in, ISO; IEA
- Rab5if: located in, EXP PMID:31536960; IEA; ISO
- Atp5pd: is active in, IBA | located in, HDA PMID:12865426; IEA; ISO
- Hspd1: is active in, IBA | located in, HDA PMID:12865426; ISO; IEA
- Atp5mf: located in, HDA PMID:12865426; IEA
- Slc8b1: is active in, ISO | located in, EXP PMID:20018762; EXP PMID:24067497; ISO; IEA
- Phb1: located in, EXP PMID:11302691; HDA PMID:12865426; IDA PMID:20959514; EXP PMID:29324904; 2 more
- Eci1: located in, HDA PMID:12865426
- Sdhb: located in, HDA PMID:12865426; NAS PMID:30030361; ISS; IEA; 1 more
- Afg3l1: located in, EXP PMID:11549317; IDA PMID:19656850; IEA
- Bckdhb: located in, TAS PMID:8268236
- Vdac1: located in, HDA PMID:12865426; ISS PMID:18385140
- Atp5f1b: located in, HDA PMID:12865426; EXP PMID:17438143; IEA; ISO
- Sfxn3: is active in, IBA
- Sod2: located in, HDA PMID:12865426
- Mrpl24: located in, NAS PMID:27023846
- Ndufab1: is active in, IDA PMID:38575788 | located in, IEA; ISO
- Mrpl37: located in, NAS PMID:27023846
- Sfxn5: is active in, IBA | located in, HDA PMID:12865426; IDA (part of brown adipocyte) PMID:36334589; IEA; ISO
- Coq4 (coenzyme Q4): is active in, ISO | located in, IEA; ISO
- mt-Co1: is active in, IDA PMID:34616041; IDA PMID:38575788 | located in, IDA PMID:16815968; IEA; ISO
- Abcb7: is active in, IBA | located in, HDA PMID:12865426; ISS; IEA; ISO
- Stmp1: is active in, IDA PMID:35101990; ISO | located in, IEA
- Tmem126a: is active in, ISS; IEA; ISO | located in, ISS; IEA; ISO
- Stoml2 (stomatin (Epb7.2)-like 2): located in, HDA PMID:12865426; IEA; ISO
- Ndufa1: is active in, IDA PMID:38575788 | located in, IEA; ISO
- Aurkaip1: located in, NAS PMID:27023846
- Csde1 (cold shock domain containing E1, RNA binding): located in, HDA PMID:12865426
- Mpst: located in, HDA PMID:12865426
- Mrpl51: located in, NAS PMID:27023846
- Slc25a15: located in, HDA PMID:12865426; ISS; IEA
- Oxa1l: is active in, IBA; IEA; ISO | located in, HDA PMID:12865426; ISS; IEA; ISO
- Cps1: located in, ISO; IEA
- Romo1: is active in, IEA; ISO | located in, IEA
- Micu2: is active in, ISO | located in, ISS; IEA; ISO
- Slc25a37: located in, IDA PMID:16511496; TAS; ISS; IEA
- Slc25a48: located in, IDA PMID:39111307; ISS; IEA; ISO
- Mrps31: located in, NAS PMID:27023846
- Nnt: located in, HDA PMID:12865426; IEA
- Mrpl53: located in, NAS PMID:27023846
- Fahd1: located in, HDA PMID:12865426
- Cyp27a1: located in, HDA PMID:12865426; ISS; IEA; ISO
- Cox5b: is active in, IDA PMID:34616041; IDA PMID:38575788; IBA | located in, HDA PMID:12865426; IEA; ISO
- Slc25a5: is active in, IBA | located in, HDA PMID:12865426; IDA PMID:28376086; IEA; ISS; 1 more
- Slc25a10: is active in, IDA PMID:10567211; IMP PMID:16027120; IBA | located in, HDA PMID:12865426; IEA
- Mrps18b: located in, NAS PMID:27023846
- Ndufs7: is active in, IDA PMID:38575788 | located in, HDA PMID:12865426; IEA; ISO
- Atp5f1c: is active in, IBA | located in, HDA PMID:12865426; ISS; IEA; ISO
- Ugt2b37: located in, HDA PMID:12865426
- Cox7c: is active in, IDA PMID:34616041; IDA PMID:38575788 | located in, HDA PMID:12865426; IEA; ISO
- Ndufa3: is active in, IDA PMID:38575788 | located in, HDA PMID:12865426; IEA; ISO
- Cox6b1 (cytochrome c oxidase, subunit 6B1): is active in, IDA PMID:34616041; IDA PMID:38575788; IBA | located in, HDA PMID:12865426; IEA; ISO
- Herc2: located in, HDA PMID:12865426
- mt-Nd3: is active in, IDA PMID:38575788 | located in, ISS; IEA; ISO
- Ndufs4: is active in, IDA PMID:38575788 | located in, IEA; ISO
- Timm50: is active in, ISS; IEA; ISO | located in, ISS; IEA; ISO
- Grpel2: located in, HDA PMID:12865426
- Mrps28: located in, NAS PMID:27023846
- Pde2a: is active in, IBA | located in, IDA PMID:28463107; ISS; IEA; ISO
- Mims1: is active in, IDA PMID:37816711; IBA | located in, IEA
- Ndufb9: is active in, IDA PMID:38575788 | located in, HDA PMID:12865426; IEA; ISO
- Mrps5: located in, NAS PMID:27023846; IEA
- Cox5a: is active in, IDA PMID:34616041; IDA PMID:38575788 | located in, HDA PMID:12865426; IEA; ISO
- Tmem14c: located in, IDA PMID:25157825
- Atp5pb: is active in, IBA | located in, HDA PMID:12865426; IEA
- Atp5f1a: located in, HDA PMID:12865426; EXP PMID:17438143; IEA; ISO
- Slc25a16: is active in, ISS; IBA; IEA; ISO; 1 more | located in, IEA; ISS
- Uqcrc2: is active in, IDA PMID:34616041; IDA PMID:38575788 | located in, HDA PMID:12865426; IEA; ISO
- Ndufa5: is active in, IDA PMID:38575788 | located in, IEA; ISO
- Cox8b: is active in, IDA PMID:34616041; IDA PMID:38575788 | located in, IEA
- Prodh: is active in, IMP PMID:1008803; IDA PMID:26660760; IDA PMID:4655832 | located in, HDA PMID:12865426; IEA
- Mrpl23: located in, NAS PMID:27023846
- Cox7a1: located in, TAS; ISS; IEA
- Mrpl44: located in, NAS PMID:27023846
- Mrpl15: located in, NAS PMID:27023846
- Uqcc4: is active in, IBA | located in, IDA PMID:35977508; IEA
- Tmem223: is active in, ISS; IEA; ISO | located in, ISS; IEA
- Slc25a12 (solute carrier family 25 (mitochondrial carrier, Aralar), member 12): is active in, IDA PMID:15987682; IMP PMID:15987682; IBA | located in, HDA PMID:12865426; TAS PMID:14701727; ISS; IEA; 1 more
- mt-Nd4l: is active in, IDA PMID:38575788 | located in, ISS; IEA; ISO
- Coq2: is active in, IBA; ISO | located in, ISS; IEA; ISO
- mt-Nd5: is active in, IDA PMID:38575788 | located in, ISS; IEA; ISO
- Slc25a20: is active in, ISO PMID:1420325 | located in, HDA PMID:12865426; IEA
- Mrps24: located in, NAS PMID:27023846
- Uqcc6: is active in, ISO | located in, ISS; IEA; ISO
- Slc25a45: is active in, ISS; IEA; ISO | located in, IDA PMID:41505503; IEA
- Mrpl45: located in, NAS PMID:27023846
- Sphk2 (sphingosine kinase 2): located in, IDA PMID:20959514; EXP PMID:25637806; IEA
- Mrps33: located in, NAS PMID:27023846
- Mrpl38: located in, NAS PMID:27023846; IEA
- Tk2 (thymidine kinase 2, mitochondrial): located in, HDA PMID:12865426
- Pmpcb (peptidase (mitochondrial processing) beta): located in, HDA PMID:12865426
- Tmem65: is active in, ISS; ISO | located in, ISS; IEA; ISO
- Suclg1: located in, HDA PMID:12865426
- Slc25a44 (solute carrier family 25, member 44): is active in, IDA PMID:31435015 | located in, TAS
- Adck1: is active in, IBA
- Slc25a39: is active in, IEA; ISO | located in, ISS; IEA; ISO
- Mrpl9: located in, NAS PMID:27023846
- Ndufb5 (NADH:ubiquinone oxidoreductase subunit B5): is active in, IDA PMID:38575788 | located in, HDA PMID:12865426; IEA; ISO
- Micu1: is active in, IDA PMID:30504268; ISO | located in, ISS; IEA; ISO
- Slc25a14: is active in, IBA | located in, IEA
- Mrps30 (mitochondrial ribosomal protein S30): located in, NAS PMID:27023846
- Abca12: located in, HDA PMID:12865426
- Slc25a1: located in, HDA PMID:12865426; EXP PMID:18775783; IEA; ISO
- Mtln: is active in, IBA | located in, IDA PMID:29949755; IDA PMID:29949756; EXP PMID:30796188; IDA PMID:31296841; 2 more
- Fdxr: located in, HDA PMID:12865426; ISS; IEA; ISO
- Timm23: is active in, ISO | located in, HDA PMID:12865426; EXP PMID:19111522; IEA; ISO
- Gpx4: located in, HDA PMID:12865426
- Ndufc1: is active in, IDA PMID:38575788 | located in, IEA; ISO
- Mrpl19: located in, NAS PMID:27023846
- Aqp8: located in, EXP PMID:14512882; EXP PMID:15859952; ISS; IEA; 1 more
- Ndufa8 (NADH:ubiquinone oxidoreductase subunit A8): is active in, IDA PMID:38575788 | located in, HDA PMID:12865426; IEA; ISO
- Bcs1l: is active in, IBA | located in, EXP PMID:21274865; IEA; ISO
- Smdt1: is active in, ISS; ISO | located in, EXP PMID:27001609; ISS; IEA; ISO
- Sirt4: part of, IDA PMID:18054327
- Smpd5: located in, EXP PMID:20378533; IEA
- Mpc2: is active in, IDA PMID:22628554 | located in, IEA; ISO
- Ndufv1: is active in, IDA PMID:38575788 | located in, HDA PMID:12865426; IEA; ISO
- Mrpl34: located in, NAS PMID:27023846
- Gpd2: is active in, IMP PMID:12093799 | located in, HDA PMID:12865426; IEA

Genes annotated directly: located in, ISO (19):
Slc27a1, Trmt10b, Pla2g4b, Ppif, Hsd3b9, Stat3, Hsd3b1, Slc1a3, Mfn1, Hsd3b2, Clic5, Lgals3, Capn10, Hsd3b6, Nme4, Dhfr, Snca, Cyp2b10, Ldhd

Genes annotated directly: located in, IEA; ISS; ISO (5):
Cox20, Sco2, Cox6a1, Ndufa11, Micos10

Genes annotated directly: located in, ISS; IEA; ISO (47):
- Agk (acylglycerol kinase)
- Apoo (apolipoprotein O)
- Bok (BCL2-related ovarian killer)
- Cabs1 (calcium binding protein, spermatid specific 1)
- Chchd6 (coiled-coil-helix-coiled-coil-helix domain containing 6)
- Cibar1 (CBY1 interacting BAR domain containing 1)
- Clu (clusterin)
- Cox8a (cytochrome c oxidase subunit 8A)
- Crls1 (cardiolipin synthase 1)
- Cyp1a1 (cytochrome P450, family 1, subfamily a, polypeptide 1)
- Cyp2e1 (cytochrome P450, family 2, subfamily e, polypeptide 1)
- Cyp2u1 (cytochrome P450, family 2, subfamily u, polypeptide 1)
- Dele1 (DAP3 binding cell death enhancer 1)
- Dnajc30 (DnaJ heat shock protein family (Hsp40) member C30)
- Foxred1 (FAD-dependent oxidoreductase domain containing 1)
- Immt
- Ldhb (lactate dehydrogenase B)
- Micos13 (mitochondrial contact site and cristae organizing system subunit 13)
- Miso1
- Mpv17
- Mpv17l2
- Mtfp1 (mitochondrial fission process 1)
- Mtg1 (mitochondrial ribosome-associated GTPase 1)
- Mthfd2l (methylenetetrahydrofolate dehydrogenase (NADP+ dependent) 2-like)
- Mtnap1 (mitochondrial nucleoid associated protein 1)
- Myoc (myocilin)
- Ndufaf5 (NADH:ubiquinone oxidoreductase complex assembly factor 5)
- Neu4 (sialidase 4)
- Nme6 (NME/NM23 nucleoside diphosphate kinase 6)
- Pgam5 (phosphoglycerate mutase family member 5)
- Plscr3 (phospholipid scramblase 3)
- Pmpca (peptidase (mitochondrial processing) alpha)
- Rps3 (ribosomal protein S3)
- Rsad2 (radical S-adenosyl methionine domain containing 2)
- Sco1 (SCO1 cytochrome c oxidase assembly protein)
- Slc41a3 (solute carrier family 41, member 3)
- Tamm41 (TAM41 mitochondrial translocator assembly and maintenance homolog)
- Timm10b
- Timm17a
- Timm22
- Timm29
- Tmem160 (transmembrane protein 160)
- Tmem177 (transmembrane protein 177)
- Tmem242 (transmembrane protein 242)
- Tmem70 (transmembrane protein 70)
- Tyms (thymidylate synthase)
- Uqcc1 (ubiquinol-cytochrome c reductase complex assembly factor 1)

Genes annotated directly: located in, IEA (37):
- Slc25a21 (solute carrier family 25 (mitochondrial oxodicarboxylate carrier), member 21)
- Immp1l
- Coq10b (coenzyme Q10B)
- mt-Atp6 (ATP synthase 6, mitochondrial)
- Fgr (FGR proto-oncogene, Src family tyrosine kinase)
- Slc25a33 (solute carrier family 25, member 33)
- Cox7b2 (cytochrome c oxidase subunit 7B2)
- Bcl2l1 (BCL2-like 1)
- Higd2a (HIG1 domain family, member 2A)
- Slc25a23 (solute carrier family 25 (mitochondrial carrier; phosphate carrier), member 23)
- Eral1 (Era like 12S mitochondrial rRNA chaperone 1)
- Atp5po (ATP synthase peripheral stalk subunit OSCP)
- Letm2 (leucine zipper-EF-hand containing transmembrane protein 2)
- Gm58354 (predicted gene, 58354)
- Guf1 (GUF1 homolog, GTPase)
- Slc25a25 (solute carrier family 25 (mitochondrial carrier, phosphate carrier), member 25)
- Timm8a1
- Crat (carnitine acetyltransferase)
- Mpc1l (mitochondrial pyruvate carrier 1 like)
- Tafazzin (tafazzin, phospholipid-lysophospholipid transacylase)
- Pgs1 (phosphatidylglycerophosphate synthase 1)
- Acad9 (acyl-Coenzyme A dehydrogenase family, member 9)
- Timm8a2
- Ckmt2 (creatine kinase, mitochondrial 2)
- Slc25a24 (solute carrier family 25 (mitochondrial carrier, phosphate carrier), member 24)
- Coxfa4l3 (cytochrome c oxidase associated subunit FA4L3)
- Coq10a (coenzyme Q10A)
- Ckmt1 (creatine kinase, mitochondrial 1, ubiquitous)
- Slc25a53 (solute carrier family 25, member 53)
- Slc25a2 (solute carrier family 25 (mitochondrial carrier, ornithine transporter) member 2)
- Slc25a54 (solute carrier family 25, member 54)
- Pusl1 (pseudouridylate synthase-like 1)
- Slc25a34 (solute carrier family 25, member 34)
- Atp5me (ATP synthase membrane subunit e)
- Kcnk16 (potassium channel, subfamily K, member 16)
- Slc25a43 (solute carrier family 25, member 43)
- Timm8b

Genes annotated directly: located in, IEA; ISO (12):
Timm13, Acadvl, Timm10, Gatm, Fpgs, Ndufb11b, Tomm40, Mtg2, Timm9, Ndufaf6, Coa8, Cpt2

Genes annotated directly: located in, ISS; IEA (13):
- Alas1 (aminolevulinic acid synthase 1)
- Ambp (alpha 1 microglobulin/bikunin precursor)
- Cox6b2 (cytochrome c oxidase subunit 6B2)
- Cox8c (cytochrome c oxidase subunit 8C)
- Coxfa4l2 (cytochrome c oxidase associated subunit FA4L2)
- Dmac2l (distal membrane arm assembly component 2 like)
- Hccs (holocytochrome c synthetase)
- Micu3 (mitochondrial calcium uptake family, member 3)
- Slc25a36 (solute carrier family 25, member 36)
- Slc25a40 (solute carrier family 25, member 40)
- Them4 (thioesterase superfamily member 4)
- Tmem186 (transmembrane protein 186)
- Twnk (twinkle mtDNA helicase)

Genes annotated directly: is active in, IBA | located in, ISS; IEA; ISO (17):
Coa3 Cox11 Cox16 Cox18 Cyp11a1 Dhodh Dmac1 Ghitm Mcur1 Pet100 Rdh13 Slc25a22 Slc25a26 Smim20 Trap1 Ttc19 Uqcc3

Genes annotated directly: is active in, IBA | located in, IEA; ISO (4):
Coq9, Exog, Mrs2, Ndufaf3

Genes annotated directly: located in, ISS; ISO (4):
Suox, Cnp, Smim26, Aifm3

Complexes and other annotated entities (4):
- 28S mitochondrial small ribosomal subunit: located in, NAS PMID:27023846
- Mitochondrial respiratory chain complex II: located in, NAS PMID:30030361
- MITOK-MITOSUR mitochondrial potassium channel complex: located in, IDA PMID:3145016
- 39S mitochondrial large ribosomal subunit: located in, NAS PMID:27023846

Further genes annotated to more specific terms (20):
- Fdx1 (ferredoxin 1)
- Bdnf (brain derived neurotrophic factor)
- Ndufaf1 (NADH:ubiquinone oxidoreductase complex assembly factor 1)
- Dmd (dystrophin, muscular dystrophy)
- Bcl2 (B cell leukemia/lymphoma 2)
- Gtpbp8 (GTP-binding protein 8 (putative))
- Grpel1 (GrpE-like 1, mitochondrial)
- Ptpn1 (protein tyrosine phosphatase, non-receptor type 1)
- Coq8a (coenzyme Q8A)
- Atpsckmt (ATP synthase C subunit lysine N-methyltransferase)
- Lyn (Lyn proto-oncogene, Src family tyrosine kinase)
- Akap1 (A kinase anchor protein 1)
- Gtpbp6 (GTP binding protein 6 (putative))
- Pdss2 (prenyl (solanesyl) diphosphate synthase, subunit 2)
- Timm21
- Ecsit (ECSIT signalling integrator)
- Tmem126b (transmembrane protein 126B)
- Star (steroidogenic acute regulatory protein)
- Pdss1 (prenyl (solanesyl) diphosphate synthase, subunit 1)
- Chchd10 (coiled-coil-helix-coiled-coil-helix domain containing 10)

GO term: mitochondrial inner membrane
The inner, i.e. lumen-facing, lipid bilayer of the mitochondrial envelope. It is highly folded to form cristae.
Identifier: GO:0005743
Synonyms: inner mitochondrial membrane; inner mitochondrion membrane; mitochondrion inner membrane
Parent terms: is a organelle inner membrane; is a mitochondrial membrane
Child terms with annotated genes: mitochondrial crista (16); extrinsic component of mitochondrial inner membrane (11); mitochondrial crista junction (2); inner mitochondrial membrane protein complex (49); matrix side of mitochondrial inner membrane (7)
